# Tombstone-shaped proximal phalanges

Organism: Homo sapiens
Source: Human Phenotype Ontology gene annotations

Genes with this phenotype in their diseases (1):
- FLNB (filamin B): atelosteogenesis type III (OMIM:108721)

Identifier: HP:0006060
Synonyms: Tombstone-shaped innermost digital bones
Parent terms: is a Abnormal proximal phalanx morphology of the hand
